Organism: Homo sapiens
Source: Probes & Drugs

Targets (5):
- SERPINE1 (serpin family E member 1): biochemical pActivity 8.15
- REP: biochemical pActivity 5.76
- PLAU (plasminogen activator, urokinase): biochemical pActivity 8.18
- DLAT (dihydrolipoamide S-acetyltransferase): biochemical pActivity 6.35
- PLAT (plasminogen activator, tissue type): biochemical pActivity 6.52

Compound: TANNIC ACID
